GO term: lens fiber cell differentiation
Species: Gallus gallus
Database: Gene Ontology annotations
Description: The process in which a relatively unspecialized cell acquires specialized features of a lens fiber cell, any of the elongated, tightly packed cells that make up the bulk of the mature lens in the camera-type eye. The cytoplasm of a lens fiber cell is devoid of most intracellular organelles including the cell nucleus, and contains primarily crystallins, a group of water-soluble proteins expressed in vary large quantities.
Identifier: GO:0070306
Synonyms: lens fibre cell differentiation
Parent terms: is a epithelial cell differentiation; part of lens development in camera-type eye
Child terms with annotated genes: lens fiber cell development (6)
Aspect: biological process
Evidence codes: IBA biological aspect of ancestor; IEA electronic annotation; IMP mutant phenotype; ISS sequence or structural similarity; TAS traceable author statement

Genes annotated directly (5):
- BCL2 (BCL2 apoptosis regulator): involved in, TAS PMID:12220121
- SIX3 (SIX homeobox 3): involved in, IEA; ISS
- NF2 (neurofibromin 2): involved in, IEA
- TDRD7 (tudor domain containing 7): involved in, IMP PMID:21436445; IBA; IEA
- CASP6 (caspase 6): involved in, TAS PMID:12220121

Further genes annotated to more specific terms (6):
ATF4, BFSP1, EPHA2, PROX1, TMOD1, WNT7B
